microspike
Gallus gallus, Gene Ontology annotations

A dynamic, actin-rich projection extending from the surface of a migrating animal cell.

Identifier: GO:0044393
Parent terms: is a plasma membrane bounded cell projection
Aspect: cellular component
Evidence codes: IEA electronic annotation

Genes annotated directly (1):
- SDC3 (syndecan 3): located in, IEA
